Organism: Xenopus laevis
Source: Alliance of Genome Resources disease annotations
Evidence codes: IEA electronic annotation

Associated genes (2):
- myh9.L (myosin heavy chain 9 L homeolog): implicated via orthology, IEA based on MYH9 (Hsa)
- myh9.S (myosin heavy chain 9 S homeolog): implicated via orthology, IEA based on MYH9 (Hsa)

Disease: autosomal dominant nonsyndromic deafness 17
An autosomal dominant nonsyndromic deafness that is characterized by postlingual onset with high frequency progressive hearing loss and has material basis in mutation in the MYH9 gene on chromosome 22q12.
Identifier: DOID:0110548
Synonyms: autosomal dominant deafness 17; AUTOSOMAL DOMINANT NONSYNDROMIC HEARING LOSS 17; deafness, autosomal dominant nonsyndromic sensorineural 17; DFNA17; late-onset progressive hereditary hearing impairment due to cochleosaccular degeneration
Parent terms: is a autosomal dominant nonsyndromic deafness; is a MYH-9 related disease
